Transcription factor: MYB (MYB proto-oncogene, transcription factor)
Species: Homo sapiens
Database: ChEA3 tissue library, ovary
Content: genes co-expressed with the factor in samples of this tissue

Co-expressed genes (300):
RP11-208G20.3, RP11-706C16.13, DUSP29, RHBDF1P1, BOLA2P3, TUBB1P2, ARID1B, TMEM88, POM121L9P, PCDHGB9P, RP11-697E2.7, CLDN9, TTLL10, CHAT, NLRP6, PPP1R12BP2, PPP1R26P1, ENPP7P14, SSX7, TRMT112P7, RP11-735A19.3, HIPK4, CDH15, SUV39H1, NOD2,
ZNF663P, IRAK2, C11orf21, GJC2, ANKRD20A11P, DNASE1L2, FIGNL2, SLC25A2, PRB2, BTBD17, RP11-96C23.11, NRIP2, C14orf180, SYF2P1, RP11-700F16.2, CASZ1, OTOP3, AC129778.2, PCDHGA7, U82695.9, C7orf57, AGRP, XTBD1P2, FGFRL1, RP11-703I16.2,
HSD11B2, CH17-39B16.2, RPS2P2, RFX1, IMPDH1P11, RP3-388M5.8, ATN1, NECTIN4, RP11-26C10.1, RET, NXNL1, RIPOR3, MTND4P31, RPL35P3, CPA1, ZNF513, AK8, TUBB8P11, UTP3, ADORA2A, IGSF22, PRKCZ, FBXL8, FRMPD3, CACNA2D2,
PVALEF, CTC-470E21.1, RARRES2P3, SKOR1, NACC1, DTX2P1, OR9Q2, HERC2P4, LAMA5, DOCK8-AS1, OSM, WNT9A, RP11-750I4.2, CPXCR1, SH3TC1, COL6A4P1, SLCO5A1, TSSK1B, ADCY5, SHISAL2A, PEX10, FGD5, OR10G7, ELOA3P, GRAMD4P2,
ZNF316, B3GAT1, EMC10, IL4I1, AEBP2, PRSS33, NME9, RHOXF1P3, OR5M12P, RPS26P49, MCHR2, ISLR, RP11-339A11.1, RP11-475I24.9, RP11-115A15.4, PGF, ADGRL1, RP11-530I17.2, LRP2BP, ABTB1, GABRQ, ST18, CICP3, TNFRSF1A, ZSWIM4,
OTOG, RP11-778D9.9, FUT9, PYDC2, PLXDC1, ANAPC5, DNAJC5, SLC30A8, WDR38, DCHS2, GTF2IRD2, CACNA1A, PABPC1L2A, NOS1AP, IQCN, PRSS22, RP11-1016B18.1, CTD-2105E13.6, SLC39A6, ADAM8, C8orf44, CROCCP1, CCDC191, HACL2, KRTAP12-4,
CTD-2135J3.4, RFPL4AP1, IGSF9B, WDTC1, TEX44, RPSAP64, PALM3, KB-226F1.4, CICP14, LIMS3, KCNQ1, NOS2P3, TMC5, PNMA6B, AGAP10P, BCRP6, CD1A, CATSPERB, CRB1, GUCY2C, EFEMP2, PLCH1, SCARF1, CADPS, C1QTNF4,
AC009487.6, PGAM2, ATP1B4, VWA2, ANKUB1, PROK2, AC255093.2, XXBAC-B444P24.10, GLRA1, SLC2A6, ASCL5, SLC27A1, CLDND2, TMOD4, IMPDH1P10, EML6, OR9A4, GRIA1, RP1, SBNO2, YJEFN3, RYR3, GCNT1P2, USP17L2, AC009065.1,
TMEM187, RP11-386I23.1, DCX, AQP12B, CATSPER2P1, SRGAP3, ERN2, ZC3H13, KALRN, P2RX2, NYAP2, RPGRIP1, CATSPERG, GTF2IP20, HERC2P9, ESPN, ATR, SPATA31C1, SLC30A2, ODAD3, ODAD2P1, DDX10P2, ACSL6, COL9A2, ELOA2,
OR11H1, CDCA4P2, TNFRSF25, ABCA2, COX4I2, IGHV3OR16-6, GDAP1L1, PFN1P1, YJU2B, C6orf163, INF2, RP5-837I24.1, RP11-244K5.6, RP11-10G12.2, GRM7, ADGRE4P, LFNG, VPS26AP1, CTD-2521M24.10, UGT1A13P, SCN11A, LRRTM2, ECT2L, MANSC4, FBXO2,
GRM5, CTD-2026G22.1, FZD10, KIF5C, BARX2, NT5C1B, TREML3P, ADCY4, C1QTNF9B, KDM4E, LRRC37A3, FSCN2, CTD-2192J16.24, RP11-536C10.12, PCLO, RPS4XP19, ANXA13, TTC16, ACACB, ELOCP2, TPSB2, RP11-195B21.3, FBXO36P1, RBBP8NL, ANO7,
CCDC141, CH17-164J11.1, SLC5A8, RP11-131J4.12, ALMS1P1, EMILIN3, PCNX3, SUN5, AOC1, CES5AP1, EZHIP, LRRC24, DEGS2, AAK1, RP11-395G17.1, TBC1D9, OR4Q1P, ENTREP1, RP11-203L2.3, MCF2L, MTND1P35, FAAH, DNAJA1P1, FRG2B, ZBTB49
